# hereditary spherocytosis

Organism: Xenopus tropicalis
Source: Alliance of Genome Resources disease annotations
Evidence codes: IEA electronic annotation

A congenital hemolytic anemia characterized by the production of red blood cells with a sphere shape, rather than the normal biconcave disk shape.

Associated genes (14):
- slc4a1 (solute carrier family 4 member 1 (Diego blood group)): implicated via orthology, IEA based on BOR1 (Sce), SLC4A1 (Hsa)
- epb42 (Erythrocyte Membrane Protein Band 4.2): implicated via orthology, IEA based on EPB42 (Hsa)
- slc4a5 (solute carrier family 4 member 5): implicated via orthology, IEA based on BOR1 (Sce)
- slc4a4 (solute carrier family 4 member 4): implicated via orthology, IEA based on BOR1 (Sce)
- LOC101734132 (Krueppel-like factor 1): implicated via orthology, IEA based on Klf1 (Mmu)
- sptb (spectrin beta, erythrocytic): marker via orthology, IEA based on SPTB (Hsa) | implicated via orthology, IEA based on SPTB (Hsa), sptb (Dre)
- slc4a7 (solute carrier family 4, sodium bicarbonate cotransporter, member 7): implicated via orthology, IEA based on BOR1 (Sce)
- ank1 (ankyrin 1): implicated via orthology, IEA based on ANK1 (Hsa)
- slc4a11 (solute carrier family 4 member 11): implicated via orthology, IEA based on BOR1 (Sce)
- slc4a10 (solute carrier family 4, sodium bicarbonate transporter, member 10): implicated via orthology, IEA based on BOR1 (Sce)
- slc4a2 (solute carrier family 4 (anion exchanger), member 2): implicated via orthology, IEA based on BOR1 (Sce)
- slc4a8 (solute carrier family 4, sodium bicarbonate cotransporter, member 8): implicated via orthology, IEA based on BOR1 (Sce)
- slc4a9 (solute carrier family 4 member 9): implicated via orthology, IEA based on BOR1 (Sce)
- slc4a3 (solute carrier family 4 (anion exchanger), member 3): implicated via orthology, IEA based on BOR1 (Sce)

Further genes annotated to more specific terms (1):
add2

Identifier: DOID:12971
Synonyms: acholuric jaundice; chronic acholuric jaundice; congenital hemolytic jaundice; congenital spherocytic hemolytic anemia; congenital spherocytosis; Debrie's familial haemolytic disease
Parent terms: is a obstructive jaundice; is a congenital hemolytic anemia
Child terms with annotated genes: hereditary spherocytosis type 1 (3); hereditary spherocytosis type 2 (1); hereditary spherocytosis type 4 (1); hereditary spherocytosis type 5 (1)
